vestibular receptor cell development
Rattus norvegicus, Gene Ontology annotations

The process whose specific outcome is the progression of a vestibular receptor cell over time, from its formation to the mature structure. Cell development does not include the steps involved in committing a cell to a specific fate.

Identifier: GO:0060118
Synonyms: vestibular hair cell development
Parent terms: is a inner ear receptor cell development; part of vestibular receptor cell differentiation
Child terms with annotated genes: vestibular receptor cell morphogenesis (2)
Aspect: biological process
Evidence codes: IEA electronic annotation; ISO sequence orthology

Genes annotated directly (1):
- Grxcr1 (glutaredoxin and cysteine rich domain containing 1): involved in, IEA; ISO

Further genes annotated to more specific terms (2):
- Pls1 (plastin 1)
- Ptprq (protein tyrosine phosphatase, receptor type, Q)
